Organism: Drosophila melanogaster
Source: FlyEnrichr library KEGG 2019
Set type: genes taking part in a curated pathway

Genes (65):
Hsp68, Hsp70Ab, pea, U2A, Hsp70Bb, CG11586, Hsc70-2, Dhx15, Brr2, Cbp80, CG7483, snRNA:U6:96Ab, Prp16, CG12343, Prp31, Ref1, tex, Hsp70Aa, Hpr1, SmF, SF2, LSm7, Hsc70-4, snRNA:U2:34ABc, c12.1,
Phf5a, B52, snRNA:U6:96Ac, SmB, scaf6, Hsp70Ba, CG10418, snRNA:U6:96Aa, snRNA:U2:34ABa, Cbp20, Prp38, LSm3, tho2, SmE, Ref2, SNRPG, Prp6, hfp, U2af50, CG6686, tra2, Hsc70-1, Acn, CG6610, Cdc5,
Hsp70Bc, l(2)37Cb, CG3436, cyp33, Rm62, Cypl, Spf45, snRNA:U2:34ABb, HnRNP-K, CG14641, Spf30, CG9667, Bx42, CG31368, mahe

Gene list: Spliceosome
